LINC02667
Homo sapiens, Enrichr library lncHUB lncRNA Co-Expression

Set type: genes whose expression correlates most with the named gene across public RNA-seq samples
Resource: https://amp.pharm.mssm.edu/lnchub/

Genes (100):
- ACAD11 (acyl-CoA dehydrogenase family member 11)
- ACTC1 (actin alpha cardiac muscle 1)
- ACTN3 (actinin alpha 3)
- ADGRL4 (adhesion G protein-coupled receptor L4)
- APOLD1 (apolipoprotein L domain containing 1)
- ARHGEF15 (Rho guanine nucleotide exchange factor 15)
- ASB18 (ankyrin repeat and SOCS box containing 18)
- ATP1B4 (ATPase Na+/K+ transporting family member beta 4)
- BCL6B (BCL6B transcription repressor)
- BTNL9 (butyrophilin like 9)
- C4orf54 (chromosome 4 open reading frame 54)
- CDH8 (cadherin 8)
- CHRND (cholinergic receptor nicotinic delta subunit)
- CHRNG (cholinergic receptor nicotinic gamma subunit)
- CLEC14A (C-type lectin domain containing 14A)
- COL25A1 (collagen type XXV alpha 1 chain)
- CYYR1 (cysteine and tyrosine rich 1)
- DCHS1 (dachsous cadherin-related 1)
- DIPK2B (divergent protein kinase domain 2B)
- DLGAP2 (DLG associated protein 2)
- DYSF (dysferlin)
- EBF1 (EBF transcription factor 1)
- EBF2 (EBF transcription factor 2)
- EBF3 (EBF transcription factor 3)
- EMCN (endomucin)
- ETS1 (ETS proto-oncogene 1, transcription factor)
- ETV5 (ETS variant transcription factor 5)
- EXOC3L2 (exocyst complex component 3 like 2)
- EYA4 (EYA transcriptional coactivator and phosphatase 4)
- FAM9A (family with sequence similarity 9 member A)
- FAT4 (FAT atypical cadherin 4)
- FBN2 (fibrillin 2)
- FBXO16 (F-box protein 16)
- FBXO24 (F-box protein 24)
- FLT1 (fms related receptor tyrosine kinase 1)
- FLT4 (fms related receptor tyrosine kinase 4)
- FOXN3 (forkhead box N3)
- FZD4 (frizzled class receptor 4)
- GAS2 (growth arrest specific 2)
- GJD4 (gap junction protein delta 4)
- HCRTR1 (hypocretin receptor 1)
- HCRTR2 (hypocretin receptor 2)
- HOXD8 (homeobox D8)
- HRC (histidine rich calcium binding protein)
- HSPA12B (heat shock protein family A (Hsp70) member 12B)
- KDR (kinase insert domain receptor)
- KLHL41 (kelch like family member 41)
- LDB2 (LIM domain binding 2)
- LHFPL6 (LHFPL tetraspan subfamily member 6)
- LRTM1 (leucine rich repeat transmembrane protein 1)
- MAPK8IP3 (mitogen-activated protein kinase 8 interacting protein 3)
- MEOX2 (mesenchyme homeobox 2)
- MMRN2 (multimerin 2)
- MYCT1 (MYC target 1)
- MYH3 (myosin heavy chain 3)
- MYL11 (myosin light chain 11)
- MYMK (myomaker, myoblast fusion factor)
- MYOG (myogenin)
- NOTCH4 (notch receptor 4)
- NPHP3-ACAD11 (NPHP3-ACAD11 readthrough (NMD candidate))
- NR2F2 (nuclear receptor subfamily 2 group F member 2)
- OSBPL11 (oxysterol binding protein like 11)
- PABPC4L (poly(A) binding protein cytoplasmic 4 like)
- PCDH12 (protocadherin 12)
- PCDH18 (protocadherin 18)
- PDE7B (phosphodiesterase 7B)
- PEAR1 (platelet endothelial aggregation receptor 1)
- PLVAP (plasmalemma vesicle associated protein)
- PLXDC1 (plexin domain containing 1)
- PRKAA2 (protein kinase AMP-activated catalytic subunit alpha 2)
- PRRG3 (proline rich and Gla domain 3)
- PXDN (peroxidasin)
- RAPSN (receptor associated protein of the synapse)
- RBP7 (retinol binding protein 7)
- RCBTB2 (RCC1 and BTB domain containing protein 2)
- SEMA6C (semaphorin 6C)
- SNRK (SNF related kinase)
- SPAAR (small regulatory polypeptide of amino acid response)
- SPACA5 (sperm acrosome associated 5)
- SPACA5B (sperm acrosome associated 5B)
- SPRY1 (sprouty RTK signaling antagonist 1)
- STARD8 (StAR related lipid transfer domain containing 8)
- SVEP1 (sushi, von Willebrand factor type A, EGF and pentraxin domain containing 1)
- TAL2 (TAL bHLH transcription factor 2)
- TECTA (tectorin alpha)
- TIE1 (tyrosine kinase with immunoglobulin like and EGF like domains 1)
- TLL2 (tolloid like 2)
- TMEM132C (transmembrane protein 132C)
- TMEM204 (transmembrane protein 204)
- TMEM88 (transmembrane protein 88)
- TNNC2 (troponin C2, fast skeletal type)
- TNNT2 (troponin T2, cardiac type)
- TNS2 (tensin 2)
- TSPAN9 (tetraspanin 9)
- TTC28 (tetratricopeptide repeat domain 28)
- WFDC11 (WAP four-disulfide core domain 11)
- ZNF366 (zinc finger protein 366)
- ZNF385D (zinc finger protein 385D)
- ZNF395 (zinc finger protein 395)
- ZNF423 (zinc finger protein 423)
